Organism: Homo sapiens
Source: Harmonizome dataset CTD Gene-Disease Associations
Set type: disease
Association: gene-disease associations by manual literature curation
Measurement: association by literature curation

Genes (175):
UTS2, FOS, CAT, CYP3A4, PRL, SLC22A2, DRD2, BDNF, KCNH2, TH, CASP3, ARC, EGR1, ABCB1, MAPK1, TNF, FAS, HTR2A, MAPK3, HTR2C, HMGCS1, MAPK8, FOSB, SOD1, CREB1,
BCL2, SLC6A3, CCND3, TP53, CYP1A2, CASP9, CAMK2A, DUSP1, BAX, SGK1, SLC6A4, GAD1, JUN, CYP2D6, EEF2, GFAP, RELN, HOMER1, POMC, AKT1, PENK, FGF2, ASNS, PPM1B, SLC18A2,
NPY, GDNF, FASN, INHBE, NUPR1, VEGFA, E2F1, HPN, CCNG2, NR1I2, NTRK2, FOSL1, ABCB11, GOT2, DRD3, LGALS1, NOS2, GCH1, ALB, TAGLN, CDKN1A, LDLR, GSK3B, CTNNB1, ARPC4,
AMHR2, LEP, NR0B2, KCNA1, IL6, CASP7, SREBF2, GAPDH, CALR, SC5D, ABCC3, FNDC4, MAOB, NR3C1, SCD, FABP1, ALDH1A1, CCND1, BCL2L1, ABCG2, DPP3, PROC, CDK4, PTGS2, TAC1,
CPT2, MAP2, DRD1, AP1S1, CCNA2, CKS2, IFNG, CACNA1D, BTG2, HMGCR, PDYN, UGP2, ARRB1, IGF1, IGF1R, CARTPT, CCS, VLDLR, SLC22A5, GCK, CYP2C9, NOP58, INS, GSK3A, ALOX12,
HDAC1, F2, EGFR, AKR7A3, KLF4, CLCN3, ADCK2, CDK5, NR4A1, HIGD1A, LSS, MSMO1, RGS3, COMT, SLC22A1, GOT1, TBPL1, MAN2B2, HDAC2, PHYH, PRKACA, HTR2B, SLC2A3, IL3RA, CDKN2A,
AVP, CCKBR, CDKN1B, H2AX, DEPP1, DCLK1, S100A9, VPS41, PLA2G15, SOD2, WIPI1, JUND, GJA1, HSPA5, CASP2, CCNB1, TSSK2, CAMK2B, FASLG, ABCC2, CSNK2A1, ATP2A2, KLF1, SREBF1, CEBPB

Gene list: Eating Disorders
Link: http://ctdbase.org/detail.go?type=disease&acc=MESH:D001068
